nucleosome disassembly
Candida albicans SC5314, Gene Ontology annotations

The controlled breakdown of nucleosomes, the beadlike structural units of eukaryotic chromatin composed of histones and DNA.

Identifier: GO:0006337
Parent terms: is a protein-DNA complex disassembly; is a nucleosome organization
Aspect: biological process
Evidence codes: IBA biological aspect of ancestor

Genes annotated directly (2):
- CAALFM_C504640CA (uncharacterized protein): involved in, IBA
- CDC68 (chromatin-remodeling protein): involved in, IBA
